Organism: Mus musculus
Source: miEAA, GO Annotations indirect mature

microRNAs (11):
mmu-miR-129-2-3p mmu-miR-136-5p mmu-miR-129-1-3p mmu-miR-1896 mmu-miR-544-5p mmu-miR-129-5p mmu-miR-5101 mmu-miR-3064-5p mmu-miR-335-3p mmu-miR-3085-3p mmu-miR-425-5p

microRNA set: anaphase-promoting complex-dependent catabolic process (GO:0031145)
